GO term: adenylylsulfatase activity
Species: Sus scrofa
Database: Gene Ontology annotations
Description: Catalysis of the reaction: 5'-adenylyl sulfate + H2O = AMP + 2 H+ + sulfate.
Identifier: GO:0047627
Synonyms: adenylylsulphatase activity
Parent terms: is a hydrolase activity, acting on acid anhydrides, in sulfonyl-containing anhydrides
Aspect: molecular function
Evidence codes: IEA electronic annotation

Genes annotated directly (1):
- FHIT (fragile histidine triad diadenosine triphosphatase): enables, IEA
